Organism: Mus musculus
Source: Mouse Genome Informatics, Mammalian Phenotype annotations of single-gene genotypes
Further genes annotated only to more specific terms: 1491

Genes whose perturbation gives this phenotype (98):
- Abca2 (ATP-binding cassette, sub-family A member 2): Abca2<tm1Nina>/Abca2<tm1Nina> PMID:17488728
- Abcg1 (ATP binding cassette subfamily G member 1): Abcg1<tm1Dgen>/Abcg1<tm1Dgen> PMID:18039927
- Abcg4 (ATP binding cassette subfamily G member 4): Abcg4<tm1Dgen>/Abcg4<tm1Dgen> PMID:18039927
- Abhd5 (abhydrolase domain containing 5): Abhd5<tm1.1Rze>/Abhd5<tm1.1Rze> PMID:20023287
- Abhd6 (abhydrolase domain containing 6): Abhd6<tm1a(EUCOMM)Hmgu>/Abhd6<tm1a(EUCOMM)Hmgu> PMID:24814481
- Acer1 (alkaline ceramidase 1): Acer1<tm1a(EUCOMM)Wtsi>/Acer1<tm1a(EUCOMM)Wtsi> PMID:27126290
- Acot13 (acyl-CoA thioesterase 13): Acot13<tm1Deco>/Acot13<tm1Deco> PMID:22345407
- Adipoq (adiponectin, C1Q and collagen domain containing): Adipoq<tm1Ish>/Adipoq<tm1Ish> PMID:12068289
- Agps (alkylglycerone phosphate synthase): Agps<bs2>/Agps<bs2> PMID:21353609
- Akp3 (alkaline phosphatase 3, intestine, not Mn requiring): Akp3<tm1Jlm>/Akp3<tm1Jlm> PMID:14560000
- Alox12b (arachidonate 12-lipoxygenase, 12R type): Alox12b<tm1.1Krie>/Alox12b<tm1.1Krie> PMID:22832496
- Aloxe3 (arachidonate lipoxygenase 3): Aloxe3<tm1.2Krie>/Aloxe3<tm1.2Krie> PMID:22832496
- Apoc1 (apolipoprotein C-I): Apoc1<tm1Lmh>/Apoc1<tm1Lmh> PMID:17053273
- Apoe (apolipoprotein E): Apoe<tm2(APOE*3)Mae>/Apoe<tm2(APOE*3)Mae> PMID:9218423; Apoe<tm1(APOE*2)Mae>/Apoe<tm1(APOE*2)Mae> PMID:11076954; Apoe<tm1Unc>/Apoe<tm1Unc> PMID:17296788; 1 more
- Asah2 (N-acylsphingosine amidohydrolase 2): Asah2<tm1Rlp>/Asah2<tm1Rlp> PMID:16380386
- Atxn2 (ataxin 2): Atxn2<tm1.1Aub>/Atxn2<tm1.1Aub> PMID:18250099
- Bhmt (betaine-homocysteine methyltransferase): Bhmt<tm1.2Zei>/Bhmt<tm1.2Zei> PMID:21878621
- Bmal1 (basic helix-loop-helix ARNT like 1): Bmal1<tm1.2Shbi>/Bmal1<tm1.2Shbi> PMID:21966465
- Cacna1b (calcium channel, voltage-dependent, N type, alpha 1B subunit): Cacna1b<tm1Ksw>/Cacna1b<tm1Ksw> PMID:15870896
- Cav1 (caveolin 1, caveolae protein): Cav1<tm1Kur>/Cav1<tm1Kur> PMID:16973879
- Cd36 (CD36 molecule): Cd36<tm1Mfe>/Cd36<tm1Mfe> PMID:12923231
- Cd44 (CD44 antigen): Cd44<tm1Hbg>/Cd44<tm1Hbg> PMID:16557236
- Cers1 (ceramide synthase 1): Cers1<fln>/Cers1<fln> PMID:21625621; Cers1<tm1.1Kwi>/Cers1<tm1.1Kwi> PMID:23074226
- Cers3 (ceramide synthase 3): Cers3<tm1.1Rsnd>/Cers3<tm1.1Rsnd> PMID:22038835
- Chkb (choline kinase beta): Chkb<rmd>/Chkb<rmd> PMID:16371353
- Cpt1c (carnitine palmitoyltransferase 1c): Cpt1c<tm1Fghe>/Cpt1c<tm1Fghe> PMID:22539351
- Creb3 (cAMP responsive element binding protein 3): Creb3<Gt1Mbac>/Creb3<+> PMID:35637262
- Csf2 (colony stimulating factor 2 (granulocyte-macrophage)): Csf2<tm1Mlg>/Csf2<tm1Mlg> PMID:16276414
- Cyp11a1 (cytochrome P450, family 11, subfamily a, polypeptide 1): Cyp11a1<tm1Bcc>/Cyp11a1<tm1Bcc> PMID:12145347
- Dagla (diacylglycerol lipase, alpha): Dagla<tm1Pado>/Dagla<tm1Pado> PMID:20147530
- Daglb (diacylglycerol lipase, beta): Daglb<Gt(OST195261)Lex>/Daglb<Gt(OST195261)Lex> PMID:20147530
- Ddhd2 (DDHD domain containing 2): Ddhd2<tm1Crv>/Ddhd2<tm1Crv> PMID:25267624
- Dgat2 (diacylglycerol O-acyltransferase 2): Dgat2<tm1Far>/Dgat2<tm1Far> PMID:14668353
- Dgkb (diacylglycerol kinase, beta): Dgkb<Tn(sb-lacZ,GFP)IR3.PV122Jtak>/Dgkb<Tn(sb-lacZ,GFP)IR3.PV122Jtak> PMID:20657643
- Dhcr7 (7-dehydrocholesterol reductase): Dhcr7<tm1Gst>/Dhcr7<tm1Gst> PMID:11560960
- Echs1 (enoyl Coenzyme A hydratase, short chain, 1, mitochondrial): Echs1<em1Jynz>/Echs1<+> PMID:31690668
- Eci1 (enoyl-Coenzyme A delta isomerase 1): Eci1<tm1Wst>/Eci1<tm1Wst> PMID:11916962
- Edaradd (EDAR associated via death domain): Edaradd<cr>/Edaradd<cr> PMID:896803
- Ephx2 (epoxide hydrolase 2, cytoplasmic): Ephx2<tm1Gonz>/Ephx2<tm1Gonz> PMID:24446488
- Fa2h (fatty acid 2-hydroxylase): Fa2h<tm1.1Hama>/Fa2h<tm1.1Hama> PMID:21491498
- Fabp1 (fatty acid binding protein 1, liver): Fabp1<tm1Ddsn>/Fabp1<tm1Ddsn> PMID:14534295
- Fads1 (fatty acid desaturase 1): Fads1<Gt(IST11525H2)Tigm>/Fads1<Gt(IST11525H2)Tigm> PMID:22534642
- Far2 (fatty acyl CoA reductase 2): Far2<tm2b(KOMP)Wtsi>/Far2<tm2b(KOMP)Wtsi> PMID:30372477
- Ffar4 (free fatty acid receptor 4): Ffar4<tm1Gdds>/Ffar4<tm1Gdds> PMID:22343897
- Fgf21 (fibroblast growth factor 21): Fgf21<tm1Emf>/Fgf21<tm1Emf> PMID:19819944
- Flg (filaggrin): Flg<tm1Amag>/Flg<tm1Amag> PMID:22409988
- Galc (galactosylceramidase): Galc<twi>/Galc<twi> PMID:20441793; Galc<twi>/Galc<twi> PMID:11371512
- Gba2 (glucosidase beta 2): Gba2<tm1Rus>/Gba2<tm1Rus> PMID:17080196
- Gk5 (glycerol kinase 5): Gk5<m1Btlr>/Gk5<m1Btlr> PMID:28607088
- Gpx1 (glutathione peroxidase 1): Gpx1<tm1Mgr>/Gpx1<tm1Mgr> PMID:10754271
- Grhl3 (grainyhead like transcription factor 3): Grhl3<tm1Bogi>/Grhl3<tm1Bogi> PMID:16949565
- Helz2 (helicase with zinc finger 2, transcriptional coactivator): Helz2<tm1Tesa>/Helz2<tm1Tesa> PMID:25004093
- Hsd17b4 (hydroxysteroid (17-beta) dehydrogenase 4): Hsd17b4<tm1Baes>/Hsd17b4<tm1Baes> PMID:10748062
- Il10 (interleukin 10): Il10<tm1Cgn>/Il10<tm1Cgn> PMID:16709607
- Irs1 (insulin receptor substrate 1): Irs1<tm1Tka>/Irs1<tm1Tka> PMID:9541510
- Lama2 (laminin, alpha 2): Lama2<dy>/Lama2<dy> PMID:2989438
- Lcat (lecithin cholesterol acyltransferase): Lcat<tm1Nsa>/Lcat<tm1Nsa> PMID:9054454; Lcat<tm1Nsa>/Lcat<+> PMID:9054454; Lcat<tm1Nsa>/Lcat<tm1Nsa> PMID:11278414; 1 more
- Lep (leptin): Lep<ob>/Lep<ob> PMID:17465682
- Lepr (leptin receptor): Lepr<db-lb>/Lepr<db-lb> PMID:21346177
- Lipa (lipase A, lysosomal acid type): Lipa<tm1Hodu>/Lipa<tm1Hodu> PMID:11290820
- Lipe (lipase E, hormone sensitive type): Lipe<tm1Rze>/Lipe<tm1Rze> PMID:11717312
- Lpin1 (lipin 1): Lpin1<fld>/Lpin1<fld> PMID:2050689
- Lrrk2 (leucine-rich repeat kinase 2): Lrrk2<tm1.1Hlme>/Lrrk2<tm1.1Hlme> PMID:25836420
- Mstn (myostatin): Mstn<tm1Sjl>/Mstn<tm1Sjl> PMID:11855847
- Mttp (microsomal triglyceride transfer protein): Mttp<tm1Sgy>/Mttp<+> PMID:9671739
- Neu4 (sialidase 4): Neu4<tm1Avps>/Neu4<tm1Avps> PMID:18270209
- Npc1 (NPC intracellular cholesterol transporter 1): Npc1<nmf164>/Npc1<nmf164> PMID:22048958; Npc1<m1N>/Npc1<m1N> PMID:26019327; Npc1<tm1Mbjg>/Npc1<tm1Mbjg> PMID:21896731
- Npc2 (NPC intracellular cholesterol transporter 2): Npc2<tm1Plob>/Npc2<tm1Plob> PMID:23843985
- Nr1h2 (nuclear receptor subfamily 1, group H, member 2): Nr1h2<tm1.1Gstr>/Nr1h2<tm1.1Gstr> PMID:27335465
- Olah (oleoyl-ACP hydrolase): Olah<em1Kedk>/Olah<em1Kedk> PMID:39137778
- Pemt (phosphatidylethanolamine N-methyltransferase): Pemt<tm1J>/Pemt<tm1J> PMID:12668679
- Pex7 (peroxisomal biogenesis factor 7): Pex7<tm1Rjaw>/Pex7<tm1Rjaw> PMID:12915479
- Pikfyve (phosphoinositide kinase, FYVE type zinc finger containing): Pikfyve<Gt(AT0926)Wtsi>/Pikfyve<Gt(AT0926)Wtsi> PMID:23047693
- Pla2g4e (phospholipase A2, group IVE): Pla2g4e<em1Murm>/Pla2g4e<em1Murm> PMID:35478358
- Pld2 (phospholipase D2): Pld2<tm1.1Gdp>/Pld2<tm1.1Gdp> PMID:21147981
- Plin5 (perilipin 5): Plin5<tm1Tosu>/Plin5<tm1Tosu> PMID:22532565
- Plvap (plasmalemma vesicle associated protein): Plvap<tm1.2Rvst>/Plvap<tm1.2Rvst> PMID:23237953
- Pon3 (paraoxonase 3): Pon3<tm1Dmsh>/Pon3<tm1Dmsh> PMID:25477283
- Ppard (peroxisome proliferator activator receptor delta): Ppard<tm1Jps>/Ppard<tm1Jps> PMID:12056592
- Prkab1 (protein kinase, AMP-activated, beta 1 non-catalytic subunit): Prkab1<tm1Eihl>/Prkab1<tm1Eihl> PMID:19892703
- Prxl2b (peroxiredoxin like 2B): Prxl2b<tm1.2Ksak>/Prxl2b<tm1.2Ksak> PMID:33418484
- Psap (prosaposin): Psap<tm2Suz>/Psap<tm2Suz> PMID:11371512; Psap<tm1Suz>/Psap<tm1Suz> PMID:11371512; Psap<tm1Ggb>/Psap<tm1Ggb> PMID:17353235; 1 more
- Ptpn11 (protein tyrosine phosphatase, non-receptor type 11): Ptpn11<tm1.1Ics>/Ptpn11<+> PMID:25288766
- Scarb1 (scavenger receptor class B, member 1): Scarb1<Hlb398>/Scarb1<Hlb398> PMID:19654867
- Scd1 (stearoyl-Coenzyme A desaturase 1): Scd1<ab-2J>/Scd1<ab-2J> PMID:10854228
- Scp2 (sterol carrier protein 2, liver): Scp2<tm1Usee>/Scp2<tm1Usee> PMID:9553048; Scp2<tm1Kier>/Scp2<tm1Kier> PMID:17068117
- Sgms1 (sphingomyelin synthase 1): Sgms1<Gt(E201D11)Wrst>/Sgms1<Gt(E201D11)Wrst> PMID:27788151
- Sgms2 (sphingomyelin synthase 2): Sgms2<tm1Jia>/Sgms2<tm1Jia> PMID:18566297
- Slc27a1 (solute carrier family 27 (fatty acid transporter), member 1): Slc27a1<tm1Jkk>/Slc27a1<tm1Jkk> PMID:14991074
- Slc27a5 (solute carrier family 27 (fatty acid transporter), member 5): Slc27a5<tm1Asta>/Slc27a5<tm1Asta> PMID:16618416; Slc27a5<tm1Asta>/Slc27a5<tm1Asta> PMID:16618417
- Smpd3 (sphingomyelin phosphodiesterase 3, neutral): Smpd3<fro>/Smpd3<fro> PMID:22945695
- Snrk (SNF related kinase): Snrk<tm1Rra>/Snrk<tm1Rra> PMID:25505152
- Soat1 (sterol O-acyltransferase 1): Soat1<tm1Far>/Soat1<tm1Far> PMID:8943057
- Sptlc1 (serine palmitoyltransferase, long chain base subunit 1): Sptlc1<tm1Jia>/Sptlc1<+> PMID:16216550
- Sptlc2 (serine palmitoyltransferase, long chain base subunit 2): Sptlc2<tm1Jia>/Sptlc2<+> PMID:16216550
- Tlr4 (toll-like receptor 4): Tlr4<Lps-d>/Tlr4<Lps-d> PMID:17519423
- Ugt8a (UDP galactosyltransferase 8A): Ugt8a<tm1Pop>/Ugt8a<tm1Pop> PMID:8706126; Ugt8a<tm1Pop>/Ugt8a<+> PMID:8706126; Ugt8a<tm1Wst>/Ugt8a<tm1Wst> PMID:8917582
- Vmp1 (vacuole membrane protein 1): Vmp1<tm1a(KOMP)Wtsi>/Vmp1<tm1a(KOMP)Wtsi> PMID:31526472

Phenotype: abnormal lipid level
any anomaly in the concentrations of fat-soluble substances (molecules composed of carbon and hydrogen and are characteristically insoluble in water) in the body
Identifier: MP:0001547
Parent terms: is a abnormal lipid homeostasis
Child terms with annotated genes: abnormal triglyceride level (623); abnormal glycerol level (61); abnormal circulating lipid level (1336); abnormal corticosterone level (95); abnormal bile salt level (35); abnormal phospholipid level (80); abnormal fatty acids level (291); abnormal prostaglandin level (26); abnormal leukotriene level (6); abnormal thromboxane level (7); abnormal sterol level (925); abnormal sphingolipid level (41); increased lipid level (868); decreased lipid level (722); abnormal feces lipid level (19); abnormal galactolipid level (2); abnormal anandamide level (1)
